# SIN3A_A549_hg19_2 (part 2 of 2)

Organism: Homo sapiens
Source: Harmonizome dataset ENCODE Transcription Factor Binding Site Profiles
Set type: transcription factor binding site profile
Association: gene-transcription factor binding site profile associations by binding of transcription factor near transcription start site of gene in cell line
Measurement: transcription factor DNA-binding by ChIP-seq

Genes, continued:
MRPL48, MRPL49, MRPL51, MRPL53, MRPL57, MRPL58, MRPL9, MRPS11, MRPS12, MRPS14, MRPS16, MRPS17, MRPS18C, MRPS2, MRPS21, MRPS23, MRPS25, MRPS26, MRPS27, MRPS28, MRPS31, MRPS34, MRPS35, MRPS7, MRTO4,
MSH2, MSH4, MSH6, MSL1, MSL2, MST1, MST1P2, MSTO1, MT2A, MTA2, MTAP, MTBP, MTCH2, MTERF1, MTERF3, MTERF4, MTF1, MTF2, MTFP1, MTFR2, MTG2, MTHFD1, MTHFD2, MTIF2, MTMR2,
MTMR4, MTMR9, MTO1, MTPAP, MTR, MTREX, MTRFR, MTUS1, MTX1, MUC1, MUS81, MVK, MVP, MXD1, MXD3, MXI1, MYADM, MYBBP1A, MYC, MYEOV, MYG1, MYH7B, MYL12A, MYL6, MYLK-AS1,
MYNN, MYO18A, MYO19, MYO1E, MYO9A, MYO9B, MYOCD, MYOF, MYPOP, MZF1, MZT1, MZT2B, N4BP2, NAA15, NAA20, NAA25, NAA38, NAA40, NAA50, NAB1, NAB2, NABP1, NACA, NACC1, NAGK,
NAGLU, NAGPA, NAIF1, NAMPT, NANP, NAP1L1, NAP1L4, NAPA, NARF, NARS2, NASP, NAT10, NAT9, NBAS, NBPF1, NBPF15, NBR1, NBR2, NCAPD2, NCAPD3, NCAPG, NCAPH, NCAPH2, NCBP1, NCBP3,
NCDN, NCEH1, NCKAP5L, NCLN, NCOA3, NCOA4, NCOA7, NCOR1, NCSTN, NDE1, NDEL1, NDOR1, NDRG1, NDUFA1, NDUFA11, NDUFA12, NDUFA13, NDUFA2, NDUFA7, NDUFA8, NDUFAF1, NDUFAF3, NDUFAF5, NDUFAF7, NDUFAF8,
NDUFB1, NDUFB10, NDUFB11, NDUFB2, NDUFB3, NDUFB9, NDUFC1, NDUFC2, NDUFC2-KCTD14, NDUFS1, NDUFS3, NDUFS5, NDUFS6, NDUFS7, NDUFS8, NDUFV1, NEAT1, NECAB3, NECAP1, NECTIN2, NEIL3, NEK10, NEK2, NEK4, NEK6,
NEK7, NEK8, NEK9, NEMF, NEMP1, NEMP2, NET1, NEU1, NEURL2, NEURL4, NFAT5, NFATC2, NFATC2IP, NFE2L1, NFE2L2, NFIA, NFKB2, NFKBIA, NFKBIB, NFKBID, NFKBIL1, NFS1, NFU1, NFX1, NGRN,
NHLRC2, NHP2, NIBAN2, NIF3L1, NIFK, NIP7, NIPA2, NIPSNAP3A, NKAP, NKIRAS1, NKIRAS2, NKTR, NLE1, NLK, NLN, NME1, NME1-NME2, NME2, NME3, NME4, NME7, NMRAL2P, NMT1, NNMT, NOB1,
NOC3L, NOC4L, NOCT, NOL10, NOL11, NOL12, NOL4L, NOL6, NOL7, NOL8, NOL9, NOLC1, NOM1, NOP10, NOP14, NOP16, NOP2, NOP53, NOP56, NOP58, NOP9, NOPCHAP1, NOSIP, NOTCH2, NOTCH2NLA,
NOXA1, NPAS4, NPB, NPDC1, NPEPPS, NPLOC4, NPM1, NPM3, NPTN, NPY4R, NQO1, NR1D1, NR1D2, NR1H2, NR1H3, NR2F2, NR4A3, NR6A1, NRAS, NRBP1, NRDE2, NRP1, NRSN2, NSA2, NSFL1C,
NSL1, NSMCE1, NSMCE2, NSMCE4A, NSRP1, NSUN3, NSUN4, NSUN5P1, NSUN5P2, NSUN6, NT5C, NT5C2, NT5C3A, NTMT1, NTN4, NUAK2, NUCB2, NUCKS1, NUCLEOLIN, NUDCD1, NUDCD2, NUDCD3, NUDT13, NUDT15, NUDT19,
NUDT2, NUDT21, NUDT4, NUDT4B, NUDT5, NUDT6, NUDT8, NUF2, NUFIP1, NUFIP2, NUMA1, NUMB, NUMBL, NUP107, NUP155, NUP160, NUP188, NUP205, NUP214, NUP35, NUP37, NUP42, NUP54, NUP62, NUP85,
NUP88, NVL, NXF1, NXT1, NXT2, OAT, OAZ1, OAZ3, ODAD4, ODC1, ODF2, ODR4, OFD1, OGA, OGDH, OGFOD1, OGFOD2, OGG1, OGT, OLMALINC, OPA1, OPA3, OPTN, ORAI1, ORC1,
ORC4, ORC5, ORC6, ORMDL2, OS9, OSBPL2, OSBPL8, OSCP1, OSER1, OSGEP, OSGEPL1, OSGIN1, OSR2, OST4, OTUB1, OTUD5, OTUD6B, OTUD7B, OTX1, OVCA2, OXLD1, OXNAD1, OXSR1, P2RY2, P3H4,
P4HA1, P4HB, PA2G4, PAAF1, PABIR3, PABPC1, PABPN1, PACS1, PACSIN2, PAF1, PAFAH1B1, PAFAH1B2, PAFAH1B3, PAFAH2, PAGR1, PAICS, PAIP2, PAIP2B, PAK1IP1, PAK4, PALB2, PAM16, PAN2, PANK1, PANK2,
PAPOLA, PAPOLG, PAPPA, PAQR4, PARD6A, PARG, PARK7, PARL, PARN, PARP1, PARP2, PARPBP, PASK, PATL1, PAWR, PAXBP1, PBK, PBLD, PBRM1, PC, PCBD2, PCBP1, PCBP1-AS1, PCBP2, PCDH9,
PCF11, PCGF1, PCGF2, PCLAF, PCM1, PCNA-AS1, PCNP, PCNX3, PCNX4, PCOTH, PCYT1A, PDAP1, PDCD11, PDCD2L, PDCD4, PDCD5, PDCD6, PDCD6IP, PDCD7, PDE12, PDE6D, PDE7B, PDE8A, PDF, PDK1,
PDK2, PDPR, PDS5A, PDXDC1, PDXDC2P-NPIPB14P, PDZD11, PDZD8, PDZK1, PEA15, PEAK1, PEBP1, PELP1, PEMT, PEPD, PER1, PER2, PES1, PET117, PEX1, PEX12, PEX13, PEX16, PEX19, PEX2, PEX3,
PEX39, PEX5, PFAS, PFDN4, PFDN5, PFKFB2, PFKP, PFN1, PGAM5, PGAP3, PGBD2, PGBD4, PGD, PGK1, PGP, PGS1, PHB1, PHB2, PHC3, PHF12, PHF14, PHF19, PHF21A, PHF23, PHF5A,
PHF8, PHKA1, PHLDA1, PHLDA2, PHOSPHO2, PHOSPHO2-KLHL23, PHPT1, PHRF1, PI4K2A, PI4KB, PIAS1, PIAS3, PIBF1, PIERCE1, PIEZO1, PIF1, PIGA, PIGB, PIGG, PIGH, PIGL, PIGO, PIGS, PIGT, PIGW,
PIH1D1, PIK3CA, PIK3R2, PIKFYVE, PILRB, PIMREG, PIP4K2B, PIP4P1, PIP5K1A, PIP5KL1, PITPNB, PITPNM1, PIWIL2, PKIB, PKM, PKMYT1, PLA2G15, PLA2G4C, PLAAT3, PLAU, PLAUR, PLCB4, PLCD3, PLD1, PLD3,
PLD6, PLEC, PLEKHA7, PLEKHA8, PLEKHA8P1, PLEKHG2, PLEKHH3, PLEKHM1P1, PLEKHM3, PLK1, PLK2, PLK3, PLOD2, PLOD3, PLPP2, PLS1, PLS3, PMAIP1, PMEPA1, PMF1, PMF1-BGLAP, PMM2, PMPCA, PMS2, PMS2P1,
PMS2P2, PMS2P5, PMVK, PNISR, PNKD, PNKP, PNMA1, PNO1, PNP, PNPLA2, PNPLA7, PNPO, PNPT1, POC1A, POC1B, POC1B-GALNT4, POC5, POFUT4, POGZ, POLA1, POLA2, POLD1, POLD2, POLD3, POLD4,
POLDIP2, POLDIP3, POLE, POLE3, POLG, POLG2, POLH, POLK, POLL, POLQ, POLR1A, POLR1B, POLR1C, POLR1F, POLR1G, POLR1H, POLR2A, POLR2C, POLR2D, POLR2F, POLR2H, POLR2I, POLR2J, POLR2J2, POLR2J3,
POLR2J4, POLR2K, POLR2L, POLR2M, POLR3A, POLR3B, POLR3C, POLR3D, POLR3E, POLR3F, POLR3G, POLR3K, POLRMT, POM121L2, POMT2, POMZP3, PON2, PON3, POP4, POP5, POP7, POR, POU2F1, PPA1, PPARG,
PPAT, PPCDC, PPFIA3, PPFIBP1, PPHLN1, PPIA, PPIB, PPID, PPIG, PPIL1, PPIL3, PPM1B, PPM1D, PPM1G, PPME1, PPOX, PPP1CB, PPP1CC, PPP1R12A, PPP1R12C, PPP1R13L, PPP1R14A, PPP1R14B, PPP1R15A, PPP1R15B,
PPP1R21, PPP1R27, PPP1R35, PPP1R37, PPP1R3C, PPP1R3E, PPP1R7, PPP1R9B, PPP2CB, PPP2R3B, PPP2R3C, PPP2R5B, PPP2R5E, PPP3CA, PPP3CA-DT, PPP3R1, PPP4R3A, PPP4R3B, PPP5C, PPP6C, PPP6R1, PPP6R2, PPP6R3, PPRC1, PPTC7,
PPWD1, PPY, PRADC1, PRC1, PRCC, PRCP, PRDX1, PRDX3, PRDX5, PREPL, PRH1-PRR4, PRIM1, PRKAB1, PRKAB2, PRKAG1, PRKAR1A, PRKCA, PRKCE, PRKDC, PRKRIP1, PRMT1, PRMT2IP, PRMT3, PRMT5, PRMT7,
PRORP, PRORSD1P, PROSER3, PRPF18, PRPF19, PRPF3, PRPF31, PRPF38A, PRPF4, PRPF40A, PRPF40B, PRPF6, PRPF8, PRPSAP1, PRPSAP2, PRR11, PRR12, PRR13, PRR19, PRR7, PRRC2C, PRRG2, PRRT2, PRSS23, PRSS27,
PRXL2A, PSAP, PSCA, PSD, PSENEN, PSMA3-AS1, PSMA4, PSMA6, PSMB1, PSMB10, PSMB3, PSMB4, PSMB5, PSMB6, PSMB7, PSMC2, PSMC3, PSMC3IP, PSMC4, PSMC5, PSMD11, PSMD13, PSMD14, PSMD3, PSMD4,
PSMD5, PSMD7, PSMD8, PSMD9, PSME3, PSMG3, PSPH, PTCD2, PTCD3, PTDSS1, PTEN, PTGES2, PTGES3, PTGR1, PTGR2, PTHLH, PTK2B, PTK6, PTMA, PTMS, PTOV1, PTP4A1, PTP4A2, PTPA, PTPN11,
PTPN12, PTPN14, PTPN4, PTPN6, PTPRH, PTPRJ, PTRH1, PTRH2, PUF60, PUM1, PUM3, PURB, PUS1, PUS10, PUS3, PVR, PVRIG, PVT1, PWP1, PWWP2A, PXMP2, PYCR2, PYCR3, PYGB, PYGL,
PYGM, PYGO2, PYM1, PYROXD1, QPCTL, QRICH1, QSER1, QSOX1, QTRT1, QTRT2, R3HCC1, R3HDM1, RAB10, RAB11A, RAB11FIP2, RAB14, RAB18, RAB1A, RAB1B, RAB26, RAB30, RAB33B, RAB34, RAB35, RAB37,
RAB3GAP1, RAB4B, RAB4B-EGLN2, RAB5B, RAB5C, RAB5IF, RABAC1, RABEPK, RABGGTB, RABIF, RABL2A, RABL2B, RABL3, RAC3, RACK1, RAD1, RAD17, RAD23A, RAD50, RAD51, RAD51AP1, RAD51B, RAD51C, RAD52, RAD54B,
RAD54L, RAD9A, RAD9B, RAF1, RAI1, RAMAC, RAN, RANBP1, RANBP6, RANGAP1, RANGRF, RAP2B, RAPGEF6, RARA, RARB, RARS1, RASA4CP, RASAL2, RASSF3, RASSF4, RAVER1, RBBP4, RBBP5, RBBP6, RBCK1,
RBKS, RBL1, RBL2, RBM10, RBM12, RBM12B, RBM12B-AS1, RBM14, RBM14-RBM4, RBM15, RBM19, RBM22, RBM25, RBM27, RBM28, RBM3, RBM34, RBM39, RBM4, RBM42, RBM45, RBM48, RBM4B, RBM8A, RBMX,
RBSN, RC3H2, RCC1, RCC2, RCCD1, RCL1, RCOR3, RDH10, RDH11, RECQL, RECQL5, REEP4, REL, RELB, RETREG2, RETREG3, RETSAT, REXO4, RFC2, RFC5, RFFL, RFK, RFT1, RFWD3, RFX1,
RFX3, RFXANK, RGL1, RGL2, RGS2, RGS5, RGS9BP, RHBDD1, RHCG, RHEBL1, RHNO1, RHOA, RHOB, RHOBTB2, RHOD, RHOF, RHOG, RHOU, RHPN2, RIC8B, RICTOR, RIF1, RILP, RIMOC1, RIN1,
RIN2, RINT1, RIOK1, RIOK2, RIOK3, RIOX1, RIOX2, RIPOR3, RIT1, RITA1, RMI1, RMND1, RMRP, RNASE4, RNASEH1, RNASEH2C, RNASEK, RNASEK-C17orf49, RND1, RND2, RND3, RNF111, RNF113A, RNF114, RNF115,
RNF121, RNF123, RNF13, RNF135, RNF139, RNF141, RNF145, RNF166, RNF167, RNF181, RNF187, RNF213, RNF216P1, RNF25, RNF32, RNF32-DT, RNF34, RNF40, RNF44, RNF7, RNFT2, RNH1, RNPC3, RNPS1, RNU11,
RNU12, RNU4ATAC, RNU6ATAC, RO60, ROCK2, ROMO1, ROPN1L, RPA1, RPA2, RPAIN, RPF2, RPGRIP1L, RPH3AL, RPIA, RPL10, RPL10A, RPL12, RPL13, RPL13A, RPL13AP5, RPL15, RPL18, RPL19, RPL22L1, RPL23,
RPL23A, RPL23AP7, RPL24, RPL26, RPL26L1, RPL27, RPL27A, RPL28, RPL29, RPL3, RPL30, RPL31, RPL32, RPL32P3, RPL34, RPL35, RPL35A, RPL36, RPL36A, RPL36A-HNRNPH2, RPL36AL, RPL37, RPL37A, RPL38, RPL39,
RPL4, RPL41, RPL5, RPL6, RPL7, RPL7A, RPL7L1, RPL8, RPL9, RPLP0, RPLP1, RPLP2, RPN2, RPP25, RPPH1, RPRD1B, RPRD2, RPS11, RPS12, RPS13, RPS14, RPS15, RPS15A, RPS16, RPS17,
RPS19, RPS2, RPS20, RPS23, RPS24, RPS25, RPS26, RPS27, RPS27A, RPS27L, RPS28, RPS29, RPS3, RPS3A, RPS5, RPS6, RPS6KA3, RPS6KA5, RPS6KB1, RPS6KB2, RPS7, RPS8, RPS9, RPSA, RPTOR,
RPUSD4, RRAGA, RRAS, RRM1, RRM2, RRM2B, RRN3, RRN3P1, RRP12, RRP15, RRP8, RRS1, RSAD1, RSBN1L, RSF1, RSL1D1, RSL24D1, RSRC1, RSRC2, RSRP1, RSU1, RTEL1, RTEL1-TNFRSF6B, RTF2, RTL8C,
RTN4, RTN4RL1, RTRAF, RTTN, RUMY1, RUMY2, RUMY4, RUNDC1, RUSC1-AS1, RUSC2, RUVBL2, RWDD1, S100A10, S100A11, S100A13, S100A2, S100A4, S100A6, S100PBP, SACK1D, SACK1E, SACK1G, SACM1L, SAE1, SAMD10,
SAMD15, SAMD4B, SAP30BP, SAR1B, SARNP, SARS1, SARS2, SART1, SART3, SASS6, SAT1, SAV1, SAXO2, SBDS, SBDSP1, SBF2, SCAF1, SCAF11, SCAMP1, SCAMP3, SCAMP5, SCAND1, SCAND2P, SCARNA13, SCARNA16,
SCARNA2, SCFD1, SCFD2, SCGB1C1, SCLY, SCNM1, SCO1, SCRIB, SCRN1, SCRN3, SCRT1, SCYL3, SDAD1, SDC1, SDCCAG8, SDF2, SDHAF1, SDHAF2, SDHAP1, SDHC, SDR39U1, SEC11A, SEC13, SEC14L1, SEC16A,
SEC22C, SEC23B, SEC23IP, SEC24A, SEC24C, SEC61B, SEC61G, SEC62, SECISBP2, SECISBP2L, SELENOH, SELENOI, SELENOT, SELENOW, SEM1, SEMA3A, SEMA3C, SEMA4B, SEMA4C, SENP3, SENP3-EIF4A1, SEPHS1, SEPHS2, SEPTIN2, SEPTIN9,
SERINC1, SERINC3, SERINC4, SERINC5, SERP1, SERPINE1, SERPINH1, SERTAD1, SERTAD2, SERTAD3, SESN1, SET, SETD1A, SETD1B, SETD5, SETD7, SETD9, SETDB1, SETMAR, SETX, SEZ6L2, SF1, SF3A3, SF3B1, SF3B3,
SF3B5, SF3B6, SFI1, SFN, SFPQ, SFR1, SFSWAP, SFT2D2, SFT2D3, SFXN2, SFXN5, SGCD, SGF29, SGMS1, SGO1, SGO2, SGSM2, SGTB, SH2B1, SH2D4A, SH2D5, SH3BP5L, SH3GL1, SHARPIN, SHB,
SHC1, SHF, SHKBP1, SHLD2, SHOC2, SHPK, SHPRH, SHQ1, SHROOM1, SIN3A, SINHCAF, SIPA1L3, SIRAL1, SIRT1, SIRT2, SIRT3, SIRT4, SIT1, SIVA1, SIX5, SKA2, SKA3, SKIC8, SKIDA1, SKIL,
SKP1, SLBP, SLC12A2, SLC12A9, SLC15A4, SLC16A1, SLC16A13, SLC16A5, SLC17A5, SLC1A5, SLC20A1, SLC22A4, SLC25A10, SLC25A11, SLC25A14, SLC25A19, SLC25A21, SLC25A23, SLC25A25, SLC25A28, SLC25A3, SLC25A32, SLC25A38, SLC25A39, SLC25A40,
SLC25A44, SLC25A45, SLC25A46, SLC25A51, SLC25A6, SLC26A2, SLC27A4, SLC2A4, SLC30A5, SLC30A6, SLC33A1, SLC33A2, SLC35A3, SLC35A4, SLC35A5, SLC35B1, SLC35B4, SLC35E2A, SLC35E3, SLC35E4, SLC35G6, SLC35H1, SLC36A1, SLC38A1, SLC38A10,
SLC38A12, SLC38A2, SLC38A6, SLC38A7, SLC39A1, SLC39A10, SLC39A11, SLC39A13, SLC39A3, SLC39A6, SLC39A8, SLC39A9, SLC3A2, SLC45A4, SLC49A4, SLC4A1AP, SLC4A2, SLC50A1, SLC52A2, SLC5A6, SLC61A1, SLC66A3, SLC6A6, SLC7A11, SLC7A5,
SLC7A5P1, SLC7A5P2, SLC7A6, SLC7A6OS, SLC9A1, SLEAR, SLF1, SLF2, SLFNL1, SLIRP, SLMAP, SLTM, SLU7, SLX1A, SLX1A-SULT1A3, SLX1B, SLX1B-SULT1A4, SLX4IP, SMAD3, SMAD6, SMAD7, SMARCAL1, SMARCC2, SMARCD1, SMARCD2,
SMARCE1, SMC2, SMC3, SMC4, SMC6, SMCR8, SMG1, SMG5, SMG7, SMG7-AS1, SMG8, SMG9, SMIM14, SMIM26, SMIM5, SMOX, SMPD1, SMPD4, SMU1, SMURF2, SMYD2, SMYD4, SMYD5, SNAI1, SNAP23,
SNAP25, SNAP47, SNAPC5, SNAR-A1, SNAR-A10, SNAR-A11, SNAR-A12, SNAR-A13, SNAR-A14, SNAR-A2, SNAR-A3, SNAR-A4, SNAR-A5, SNAR-A6, SNAR-A7, SNAR-A8, SNAR-A9, SNAR-C1, SNAR-C2, SNAR-C3, SNAR-C4, SNAR-C5, SNAR-D, SNAR-E, SNAR-G1,
SNF8, SNHG1, SNHG10, SNHG12, SNHG15, SNHG20, SNHG29, SNHG3, SNHG32, SNHG4, SNHG5, SNHG6, SNHG7, SNHG8, SNHG9, SNORA10, SNORA13, SNORA14B, SNORA16A, SNORA17A, SNORA17B, SNORA21, SNORA24, SNORA25, SNORA33,
SNORA3A, SNORA41, SNORA44, SNORA48, SNORA50C, SNORA51, SNORA52, SNORA57, SNORA6, SNORA61, SNORA64, SNORA67, SNORA70, SNORA71D, SNORA78, SNORA7A, SNORA80B, SNORA84, SNORA9, SNORD100, SNORD101, SNORD104, SNORD110, SNORD12, SNORD12B,
SNORD12C, SNORD15A, SNORD16, SNORD18A, SNORD1C, SNORD2, SNORD22, SNORD24, SNORD25, SNORD26, SNORD27, SNORD28, SNORD29, SNORD30, SNORD31, SNORD32A, SNORD33, SNORD34, SNORD35A, SNORD35B, SNORD36A, SNORD36B, SNORD36C, SNORD37, SNORD42A,
SNORD42B, SNORD43, SNORD44, SNORD45A, SNORD45C, SNORD46, SNORD48, SNORD49A, SNORD49B, SNORD4A, SNORD4B, SNORD50A, SNORD50B, SNORD51, SNORD54, SNORD55, SNORD57, SNORD58C, SNORD59A, SNORD60, SNORD61, SNORD65, SNORD68, SNORD74, SNORD75,
SNORD76, SNORD77, SNORD81, SNORD88C, SNORD95, SNORD99, SNRNP200, SNRNP25, SNRNP27, SNRNP35, SNRNP40, SNRNP70, SNRPA, SNRPA1, SNRPB, SNRPB2, SNRPC, SNRPD2, SNRPD3, SNRPE, SNRPF, SNRPG, SNUPN, SNX1, SNX11,
SNX15, SNX16, SNX17, SNX29, SNX3, SNX33, SNX5, SNX8, SOCS1, SOCS2, SOCS3, SOCS4, SOCS5, SOCS7, SON, SOS1, SOST, SOX12, SOX13, SOX4, SP1, SP100, SP2, SP3, SPACA9,
SPAG16, SPAG5, SPAG5-AS1, SPAG7, SPAG9, SPAST, SPATA17, SPATA2, SPATA20, SPATA2L, SPATA33, SPATS2, SPATS2L, SPCS2, SPDL1, SPECC1, SPEF1, SPEF2, SPEN, SPEN-AS1, SPG21, SPHK1, SPHK2, SPINT2, SPIRE2,
SPNS1, SPOP, SPOUT1, SPPL2A, SPR, SPRED1, SPRED2, SPRING1, SPRTN, SPRY4, SPRYD3, SPRYD4, SPRYD7, SPSB1, SPSB2, SPTBN4, SPTLC1, SPTY2D1, SRBD1, SRCAP, SREBF1, SREK1, SREK1IP1, SRFBP1, SRGAP1,
SRGAP2B, SRI, SRP19, SRP54, SRP9, SRRM1, SRRM2, SRRM3, SRRT, SRSF1, SRSF10, SRSF2, SRSF3, SRSF4, SRSF5, SRSF7, SRSF9, SRXN1, SSBP1, SSBP2, SSC5D, SSH2, SSNA1, SSR2, SSR3,
ST13, ST3GAL1, ST3GAL5, ST6GALNAC6, ST7, ST7-AS1, ST7-OT4, STAG1, STAG3L2, STAG3L3, STAM, STAM2, STARD10, STARD3, STAT1, STAT2, STAT3, STAT6, STEAP1, STIP1, STK11IP, STK16, STK17A, STK17B, STK3,
STK35, STK36, STK38, STK40, STMN3, STMP1, STN1, STOML2, STRA13, STRADA, STRADB, STRIP1, STRN, STRN3, STT3B, STUB1, STX16, STX16-NPEPL1, STX18, STX2, STX4, STX5, STX6, STX8, STXBP3,
STXBP4, STYXL1, SUCLG1, SUCO, SUDS3, SUFU, SUGCT, SULT2B1, SUMO2, SUOX, SUPT16H, SUPT4H1, SUPT5H, SUPT6H, SUPT7L, SUPV3L1, SURF6, SUV39H2, SUZ12, SUZ12P1, SWAP70, SWI5, SWT1, SYAP1, SYCP2L,
SYF2, SYMPK, SYNCRIP, SYNGR4, SYNRG, SYS1, SYS1-DBNDD2, SYT1, SYT5, SYVN1, TACO1, TADA2A, TADA3, TAF1, TAF11, TAF12, TAF13, TAF15, TAF1A, TAF1B, TAF1C, TAF1D, TAF2, TAF5, TAF6,
TAF6L, TAF9, TAGLN2, TAMM41, TAOK1, TAOK2, TAOK3, TARBP2, TARDBP, TARS1, TARS2, TARS3, TAS1R1, TASOR2, TATDN1, TATDN3, TAX1BP1, TAX1BP3, TBC1D10B, TBC1D13, TBC1D15, TBC1D16, TBC1D17, TBC1D22A, TBC1D5,
TBC1D8, TBCB, TBCC, TBCCD1, TBCE, TBK1, TBL1X, TBL2, TBL3, TBP, TBX2, TBX3, TBX6, TCEANC2, TCF12, TCF25, TCF7L2, TCHP, TCIM, TCN2, TCOF1, TCP11L1, TCP11L2, TCTA, TCTN2,
TCTN3, TDG, TDRD3, TDRKH, TEAD1, TEAD2, TECPR2, TEDC1, TEFM, TEN1, TEN1-CDK3, TENT2, TENT5B, TEP1, TEPSIN, TERC, TERF2IP, TES, TESK1, TEX14, TEX9, TFAP2C, TFAP4, TFB1M, TFB2M,
TFPI, TFPI2, TFPT, TFRC, TGFB1, TGFB2, TGFBI, TGFBR2, TGOLN2, THADA, THAP1, THAP10, THAP2, THAP5, THAP8, THBS3, THEM4, THG1L, THNSL1, THOC3, THOC5, THOC6, THRAP3, THSD1P1, TIA1,
TIAL1, TICRR, TIGAR, TIGD1, TIGD2, TIGD3, TIGD5, TIGD6, TIMELESS, TIMM10, TIMM10B, TIMM13, TIMM17A, TIMM22, TIMM23, TIMM29, TIMM50, TIMM9, TIMMDC1, TINF2, TIPARP, TIPARP-AS1, TIPIN, TJP1, TK1,
TKFC, TKT, TLCD1, TLCD2, TLCD3B, TLE1, TLE3, TLE4, TM2D1, TM2D3, TM4SF1, TM4SF20, TM4SF4, TM7SF2, TM9SF1, TM9SF4, TMA16, TMBIM4, TMBIM6, TMC8, TMCO1, TMED2, TMED7, TMED7-TICAM2, TMED8,
TMEM101, TMEM102, TMEM106A, TMEM107, TMEM116, TMEM120B, TMEM126A, TMEM126B, TMEM128, TMEM138, TMEM143, TMEM147, TMEM150A, TMEM160, TMEM167A, TMEM167B, TMEM168, TMEM17, TMEM170A, TMEM175, TMEM179B, TMEM18, TMEM183A, TMEM183BP, TMEM184A,
TMEM186, TMEM198B, TMEM203, TMEM205, TMEM208, TMEM209, TMEM222, TMEM230, TMEM238, TMEM242, TMEM245, TMEM248, TMEM250, TMEM256, TMEM256-PLSCR3, TMEM258, TMEM259, TMEM263, TMEM267, TMEM39A, TMEM41A, TMEM41B, TMEM43, TMEM59, TMEM64,
TMEM69, TMEM72-AS1, TMEM79, TMEM80, TMEM87A, TMEM87B, TMEM91, TMEM94, TMEM9B, TMPO, TMSB10, TMSB4X, TMTC3, TMUB2, TMX2, TMX2-CTNND1, TNFAIP1, TNFRSF10A, TNFRSF10A-DT, TNFRSF10B, TNFRSF10D, TNFRSF12A, TNFRSF1A, TNPO1, TNPO2,
TNPO3, TNS3, TNS4, TOB1, TOB2, TOGARAM1, TOM1, TOM1L2, TOMM20, TOMM40, TOMM5, TOMM6, TOMM70, TONSL, TOP1, TOP2A, TOP2B, TOP3A, TOR1A, TOR1AIP1, TOR2A, TOR3A, TP53, TP53I13, TP53I3,
TPCN1, TPD52L2, TPH2, TPI1, TPI1P2, TPM1, TPM2, TPP1, TPR, TPRA1, TPRKB, TPST1, TPX2, TRA2A, TRA2B, TRAF2, TRAF4, TRAF7, TRAK2, TRAPPC1, TRAPPC12, TRAPPC13, TRAPPC2, TRAPPC2L, TRAPPC3,
TRAPPC4, TRAPPC6A, TRAPPC6B, TRAPPC9, TRIAP1, TRIB1, TRIB3, TRIM16, TRIM16L, TRIM23, TRIM25, TRIM28, TRIM34, TRIM35, TRIM37, TRIM4, TRIM41, TRIM46, TRIM47, TRIM5, TRIM52, TRIM6, TRIM6-TRIM34, TRIM7, TRIM8,
TRIO, TRIP11, TRIP12, TRIP13, TRIP4, TRMO, TRMT1, TRMT10C, TRMT112, TRMT13, TRMT1L, TRMT2A, TRMT44, TRMT5, TRMT6, TRMT61B, TRNP1, TROAP, TRPC1, TRPC4AP, TRPM7, TRUB2, TSACC, TSC1, TSC22D1,
TSC22D4, TSEN2, TSEN34, TSEN54, TSFM, TSG101, TSGA10, TSKU, TSLIG1, TSLIG3C, TSN, TSNAX, TSNAX-DISC1, TSPAN15, TSPAN17, TSPAN31, TSPAN4, TSR1, TSR3, TSSC4, TSSK6, TSTD2, TTC1, TTC13, TTC16,
TTC19, TTC23, TTC23L, TTC27, TTC28-AS1, TTC31, TTC32, TTC4, TTC41P, TTC8, TTC9B, TTC9C, TTF1, TTI1, TTI2, TTLL11, TTLL13, TTLL5, TTPAL, TUBA1A, TUBA1B, TUBA1C, TUBB3, TUBB4B, TUBD1,
TUBG1, TUBG2, TUBGCP5, TUFM, TUFT1, TUSC2, TUT1, TUT7, TVP23B, TWNK, TXN, TXN2, TXNDC17, TXNDC9, TXNRD1, TYMP, TYSND1, TYW1, TYW1B, TYW2, TYW3, TYW5, U2AF1L4, U2AF2, U2SURP,
UACA, UBA1, UBA2, UBAC2, UBAC2-AS1, UBALD1, UBALD2, UBAP2, UBAP2L, UBB, UBC, UBE2B, UBE2D2, UBE2D3, UBE2F, UBE2F-SCLY, UBE2G1, UBE2L6, UBE2M, UBE2N, UBE2Q1, UBE2Q2P1, UBE2S, UBE2Z, UBE3B,
UBE3C, UBFD1, UBLCP1, UBN2, UBOX5, UBP1, UBQLN1, UBQLN4, UBR2, UBR4, UBR5, UBTD1, UBTD2, UBTF, UBXN1, UBXN6, UBXN8, UCHL1, UCHL3, UCHL5, UCK2, UCKL1, UCP2, UEVLD, UFC1,
UFL1, UGDH, UGGT1, UGP2, UHRF2, ULK1, ULK2, ULK4, UNC45A, UNC50, UNC93B1, UNG, UNK, UPP1, UQCC1, UQCC3, UQCC6, UQCR11, UQCRC2, UQCRH, UQCRQ, URM1, UROD, USB1, USE1,
USF1, USF2, USO1, USP11, USP15, USP2, USP20, USP22, USP3, USP30, USP32, USP34, USP36, USP37, USP40, USP42, USP43, USP47, USP48, USP5, USP53, USP8, USP9X, USPL1, UTP15,
UTP18, UTP20, UTP23, UTP25, UTP3, UTP6, UVRAG, VAMP1, VAMP4, VASP, VAT1, VCL, VCP, VDAC1, VDAC2, VEGFA, VEZF1, VEZT, VGF, VIM, VIPAS39, VIRMA, VMA12, VMA22, VMAC,
VMO1, VMP1, VPS11, VPS13B, VPS13C, VPS18, VPS25, VPS26A, VPS26B, VPS28, VPS29, VPS33A, VPS33B, VPS35, VPS35L, VPS41, VPS45, VPS50, VPS53, VPS72, VPS9D1, VRK2, VRK3, VSTM2L, VTA1,
VTI1A, VTI1B, VTRNA1-1, VTRNA1-2, VTRNA1-3, WARS1, WASF2, WASH2P, WASH3P, WASH7P, WASHC2A, WASHC2C, WASHC4, WASHC5, WASL, WBP1, WBP11, WBP1L, WBP2, WBP4, WDFY1, WDHD1, WDPCP, WDR11, WDR12,
WDR18, WDR24, WDR25, WDR26, WDR27, WDR31, WDR35, WDR36, WDR37, WDR4, WDR43, WDR45B, WDR48, WDR53, WDR54, WDR55, WDR5B, WDR6, WDR62, WDR73, WDR74, WDR75, WDR81, WDR83OS, WDR87,
WDR89, WDR90, WEE1, WIPF2, WIPI1, WNK1, WRAP53, WSB1, WTAP, WTIP, WWTR1-AS1, XKR7, XKR9, XPC, XPNPEP3, XPO1, XPO5, XPO6, XPOT, XRCC1, XRCC2, XRCC4, XRCC5, XRCC6, XRN2,
XRRA1, XTBD1, YAP1, YARS1, YARS2, YBX1, YBX3, YEATS4, YIF1A, YIF1B, YIPF2, YIPF3, YJU2, YLPM1, YME1L1, YOD1, YPEL5, YTHDC1, YTHDF3, YWHAE, YWHAG, YWHAQ, YWHAZ, YY1AP1, ZBED11,
ZBED3, ZBED5, ZBED6, ZBTB1, ZBTB10, ZBTB11, ZBTB2, ZBTB25, ZBTB26, ZBTB37, ZBTB4, ZBTB40, ZBTB45, ZBTB5, ZBTB6, ZBTB7B, ZC3H10, ZC3H11A, ZC3H15, ZC3H18, ZC3H3, ZC3H4, ZC3H6, ZC3H7A, ZC3HAV1,
ZC3HC1, ZCCHC17, ZCCHC3, ZCCHC7, ZCCHC8, ZCCHC9, ZCRB1, ZCWPW1, ZDHHC12, ZDHHC17, ZDHHC24, ZDHHC5, ZDHHC6, ZDHHC7, ZER1, ZFAND2A, ZFAND3, ZFAND5, ZFAND6, ZFAS1, ZFC3H1, ZFP3, ZFP36, ZFP36L1, ZFP36L2,
ZFP91, ZFP91-CNTF, ZFPL1, ZFPM1, ZFTA, ZFTRAF1, ZFX, ZFYVE1, ZFYVE19, ZFYVE26, ZGPAT, ZGRF1, ZHX1, ZHX1-C8orf76, ZHX2, ZKSCAN2, ZKSCAN4, ZKSCAN5, ZMAT2, ZMIZ1, ZMPSTE24, ZNF112, ZNF114, ZNF133, ZNF140,
ZNF142, ZNF143, ZNF146, ZNF165, ZNF18, ZNF180, ZNF181, ZNF2, ZNF205, ZNF207, ZNF213, ZNF221, ZNF224, ZNF225, ZNF226, ZNF227, ZNF229, ZNF23, ZNF235, ZNF25, ZNF250, ZNF251, ZNF252P, ZNF252P-AS1, ZNF26,
ZNF260, ZNF263, ZNF268, ZNF274, ZNF276, ZNF286A, ZNF286B, ZNF3, ZNF30, ZNF302, ZNF319, ZNF331, ZNF335, ZNF33B, ZNF34, ZNF341, ZNF343, ZNF350, ZNF367, ZNF384, ZNF391, ZNF394, ZNF398, ZNF408, ZNF410,
ZNF425, ZNF428, ZNF43, ZNF436, ZNF436-AS1, ZNF446, ZNF449, ZNF45, ZNF451, ZNF460, ZNF461, ZNF462, ZNF473, ZNF48, ZNF480, ZNF487, ZNF497, ZNF503, ZNF503-AS2, ZNF507, ZNF512, ZNF513, ZNF518A, ZNF524, ZNF526,
ZNF527, ZNF546, ZNF551, ZNF565, ZNF566, ZNF567, ZNF569, ZNF570, ZNF573, ZNF574, ZNF575, ZNF576, ZNF579, ZNF580, ZNF581, ZNF584, ZNF587, ZNF594, ZNF598, ZNF622, ZNF623, ZNF628, ZNF629, ZNF646, ZNF655,
ZNF668, ZNF669, ZNF674, ZNF687, ZNF688, ZNF689, ZNF692, ZNF696, ZNF707, ZNF721, ZNF740, ZNF747, ZNF766, ZNF768, ZNF770, ZNF771, ZNF778, ZNF780A, ZNF784, ZNF786, ZNF789, ZNF79, ZNF8, ZNF805, ZNF830,
ZNF837, ZNF839, ZNFX1, ZNG1A, ZNG1B, ZNG1F, ZNHIT1, ZNHIT2, ZNHIT3, ZNRD2, ZNRF2, ZNRF2P1, ZRANB2, ZRANB3, ZSCAN2, ZSCAN21, ZSCAN22, ZSCAN25, ZSWIM3, ZSWIM6, ZSWIM7, ZSWIM8, ZWILCH, ZWINT, ZZEF1,
ZZZ3
